Organism: Homo sapiens
Source: Harmonizome dataset GeneRIF Biological Term Annotations
Set type: biological term
Association: gene-biological term associations from literature-supported statements describing functions of genes
Measurement: association by literature curation

Genes (192):
DUOXA2, VEGFC, PTK2, SMAD4, IGF2, FLT1, LGALS1, CD44, CXCR2, NUMA1, F9, MYOC, GRK2, MST1, GCKR, CASP3, PRM2, SLC18A2, EWSR1, ZBTB16, PDP1, SNCA, ZP4, ATM, CX3CL1,
SLC6A14, VCL, CEACAM1, WT1, SDC4, VIP, TERT, MAPT, EZH2, CYP3A4, PDGFRA, VIPR1, FN1, TRIM29, VIM, ILK, NPY1R, CD1D, MERTK, CHD6, COMT, DMD, CDKN1A, NFYC, GHRL,
MMP2, ARRB2, SEMG1, CD24, KIT, PPARG, ACKR5, AGTR1, BSND, CDKN1B, CRAT, GAD1, SLC22A1, HTR2A, CPT2, ABCB1, HOXB13, PXN, VDR, CTSB, NFKB2, GAD2, CAPN1, BCL2L12, TIMP1,
TNF, SERPINA3, ALDOB, RNF112, STAT1, HOXA3, VWF, KAT5, SLC22A3, CLDN7, CROT, KLK3, IGFBP1, STK11, IL1B, IGFBP3, C3, SCD, WNT5A, MKI67, BCL2, PLAUR, ZP2, SERTAD1, CHRM2,
SOX9, CETP, WASF3, PIGR, CCL2, GGCX, TNFRSF11B, PLA2G2A, PDK1, SNAI2, OXTR, HAS2, IL6, HLA-B, ADAMTS1, ITLN1, PI3, ANXA1, KCNA3, CTSL, NPY2R, MMP8, ANXA2, DRD2, TXNIP,
H19, TGFB1, PYY, TSHR, WASF2, BSG, ERBB2, HSD11B2, TXN, HSP90AA1, GSTM1, HOXB3, CAMP, ARG2, NR1I2, ZP3, THBS1, LDB3, ESR1, BAX, RLBP1, GCK, SELE, RASGEF1B, NEU3,
KCNMB2, HMGB1, RABIF, TRPA1, NPBWR1, LGALS3, VEGFA, ARHGEF2, ADIPOQ, FGF23, AHSG, CRP, EPCAM, MBD1, TNFRSF1A, PTH, AGAP2, EDN1, PDK3, VEGFB, TUBB4B, DEFB4A, OGG1, NME1, ENO2,
YAP1, KIR2DL3, MIR210, SOD2, IGF1, PDCD1, TP53, CEBPB, CD55, SERPINE1, CPT1A, AR, CXCL8, NPY, KCNMB4, ZYX, ADCYAP1

Set: changed
